Organism: Homo sapiens
Source: Enrichr library PheWeb 2019
Set type: genes mapped to variants associated with a trait
Resource: http://pheweb.sph.umich.edu/

Genes (11):
CBFA2T3 CRYBA4 GLT8D2 KCNH8 NR2C2 ONECUT1 PXDNL RBFOX1 RGS22 SATB1 SIX2

Gene set: Impetigo
